Organism: Drosophila melanogaster
Source: FlyEnrichr library GO Biological Process GeneRIF Predicted zscore
Set type: genes predicted for the term from their co-expression with genes already linked to it

Genes (15):
- gro (groucho)
- pzg (putzig)
- drosha (drosha)
- nito (spenito)
- sl (small wing)
- Chro (Chromator)
- Sfmbt (Scm-related gene containing four mbt domains)
- ADD1 (ADD domain-containing protein 1)
- Mi-2 (Mi-2)
- Top2 (Topoisomerase 2)
- pnut (peanut)
- mbt (mushroom bodies tiny)
- CoRest (CoRest)
- Cp190 (Centrosomal protein 190kD)
- CtBP (C-terminal Binding Protein)

Set: macrophage activation (GO:0042116)
